Gene set: larval arrest WBPhenotype:0000059
Species: Caenorhabditis elegans
Database: WormEnrichr library Phenotypes WormBase 2018
Set type: genes associated with a phenotype

Genes (1677):
F55A12.14, mrpl-54, ima-3, F45G2.8, F56D2.2, tre-1, ints-5, sdhd-1, fkb-6, rsp-8, ints-4, chtb-1, pign-1, lelo-4, hrde-1, rml-4, C08A9.3, icd-2, wsp-1, mrpl-35, sars-2, mdt-22, dnj-25, npp-8, eif-3.G,
par-6, acdh-4, eef-1A.1, swsn-1, C37H5.5, spin-2, zyg-1, egl-15, lron-2, rpl-37.2, his-31, hmg-4, Y53C10A.15, C05C12.1, E02H1.1, tln-1, F59E12.17, eif-6, sel-9, his-65, C50E10.2, cytb-5.2, szy-20, ctr-9, pir-1,
feh-1, nduf-2.2, mog-4, set-1, calu-1, atad-3, rpn-1, emb-21, larp-1, ddx-10, snf-10, sdha-2, pro-3, lin-26, R07E5.7, npp-21, cbp-2, his-20, mcd-1, pbs-7, acn-1, rps-15A, bet-1, C56A3.9, asb-2,
mnp-1, pqn-59, Y102A5C.6, wdr-46, eftu-2, T02H6.11, hsp-3, bec-1, aagr-3, prp-40, bus-24, enol-1, cct-3, vhp-1, rpn-11, W05F2.3, mapk-15, mog-7, soap-1, erfa-3, rpl-14, skr-7, flp-2, T26G10.1, mrps-18B,
mua-6, sfa-1, pals-26, C15A11.2, ptc-3, sri-59, gon-14, src-2, taf-4, T19B10.2, F52C6.3, F23H12.5, srg-69, spot-1, snpc-3.4, spt-5, cct-1, rpn-13, dvc-1, bli-3, T28D9.4, glr-2, Y38E10A.24, mlt-2, ndus-8,
his-28, col-155, rpb-11, hsf-2, stu-8, smgl-2, R144.11, B0464.6, prx-12, F29B9.11, his-33, vhl-1, gas-1, sop-2, rps-13, rsp-3, F53F4.11, prp-38, let-711, H06I04.3, hsp-16.48, cbp-3, pod-2, ads-1, sams-5,
F44G4.1, lsy-2, bop-1, F49C12.12, kbp-4, rpl-23, prx-13, stl-1, aps-3, T24H7.8, col-84, 21ur-6922, rps-15, C53H9.2, ccf-1, ZC581.9, unc-108, xpo-2, mrpl-37, snr-5, goa-1, rps-9, cdc-25.2, his-5, W05H7.2,
nono-1, his-54, F37A4.6, nhr-2, tomm-20, mac-1, T01C3.11, F17E9.14, cap-2, cap-1, Y61A9LA.10, act-2, B0280.9, cul-1, mrpl-10, emb-5, mdf-1, mtr-4, rars-1, apd-3, cyb-2.1, C48E7.1, D2096.6, wve-1, ntfc-1,
gex-3, bir-1, nol-10, attf-3, daf-9, vgln-1, spcs-1, rpl-26, cua-1, mrpl-22, D2024.5, tin-9.2, cir-1, osm-11, col-48, swsn-6, gars-1, cct-2, mff-2, npl-4.2, pabp-2, rpl-38, rps-10, zen-4, rpl-23A.1,
mut-7, mlc-2, lpin-1, nsf-1, vps-11, Y46G5A.6, nspb-3, F21D5.6, rps-26, tag-267, eif-2Bdelta, nuo-1, rpb-8, taf-1, lsm-7, 21ur-4268, sec-20, Y10G11A.1, his-37, Y48A6C.2, mesp-1, rpac-40, mrps-34, ten-1, rps-19,
kin-10, apc-10, ndub-10, rpl-11.2, inf-1, lrg-1, erfa-1, ash-2, vha-5, let-716, pdi-2, fat-7, rpl-24, hsp-16.49, mig-6, let-502, ctps-1, csn-5, aptf-3, rps-17, hlh-6, elo-6, nsun-1, nduf-6, tppp-1,
ceh-6, ekl-7, ani-1, iars-1, gogo-1, ssl-1, K03B4.1, cpz-1, exos-9, sgo-1, noah-2, M57.2, pan-1, mrps-35, unc-73, capg-1, rnp-3, ubc-1, Y48G1C.8, ced-10, Y48A6C.6, mrpl-49, cpar-1, Y48E1B.3, cpn-3,
rbm-28, mrps-2, lipt-1, arx-5, pax-3, attf-6, W04B5.5, fau-1, tars-1, ZK899.2, col-93, his-59, ant-1.1, vha-1, mrps-18.C, cox-5A, vha-19, ero-1, tre-5, rnf-113, vps-4, lsm-1, mrpl-51, ZK637.18, adk-1,
vps-34, pry-1, his-25, hsp-90, K12C11.1, aipr-1, lam-3, ceh-27, dnj-21, Y47H10A.6, hbl-1, teg-4, mrpl-48, mrpl-50, nars-1, ndub-6, utp-14, zig-5, frg-1, gldi-7, cyb-1, copd-1, mex-5, Y95D11A.2, mdh-2,
cdc-42, Y82E9BR.3, mrpl-17, epi-1, ama-1, pas-4, xbp-1, mrpl-40, his-32, W07E11.1, rskn-2, F38A5.22, dcn-1, lpd-5, let-607, natc-1, exos-3, pat-4, mma-1, riok-1, Y75B8A.7, rpl-36A, mec-14, sys-1, xpo-1,
mrps-17, F32H2.6, C32H11.7, rpl-37.1, bli-4, smap-1, cct-4, div-1, yars-2, T22H9.1, imb-2, vha-11, sart-3, tnc-2, isw-1, eif-2beta, ran-1, mup-2, sluh-7, ruvb-2, nduf-11, cyn-12, his-19, deps-1, W05F2.6,
cogc-1, let-858, xrn-1, mfap-1, tol-1, ttbk-7, agef-1, rpl-15, eef-1B.1, T14B4.3, C27F2.10, B0391.10, tbp-1, let-84, dnj-22, sec-6, ppfr-4, F25H2.4, rsr-2, fbxb-41, rps-23, stc-1, utp-11, atp-5, rpl-28,
clpp-1, sup-37, rpl-17, Y65B4A.2, nkb-1, C16A3.5, gldi-11, erm-1, stu-15, R11D1.13, his-7, cand-1, rps-28, ant-1.3, sdc-2, M01F1.9, K12H4.3, Y65B4A.8, sacm-1L, his-6, sle-1, penr-1, smz-2, his-52, gpd-4,
tct-1, ZK1128.3, ceh-32, Y111B2A.12, ard-1, tir-1, F37B12.3, tim-1, syx-18, C32D5.10, egl-26, E02H1.6, mlt-9, ptr-4, cls-3, rab-11.1, Y75B12A.1, abi-1, myo-1, Y102A5C.2, nifk-1, nekl-2, F37C12.14, hrpu-1, mtch-1,
fah-1, C18E3.3, ubc-9, ser-3, sbp-1, F58B3.4, bcs-1, dlst-1, let-653, abc-1, atp-2, ZK1248.11, rbm-39, rps-29, 21ur-6412, Y45F10D.7, snr-4, C03D6.1, gip-2, emb-18, ndub-3, egl-27, fdps-1, rab-7, syx-5,
ins-17, sqt-3, srw-44, let-522, skr-17, hsp-60, mrpl-41, F29A7.6, exos-4.1, dpy-10, rbd-1, F55F8.2, his-72, cars-1, gyg-1, eif-4A3, lin-15A, lin-23, let-381, apm-1, rps-11, Y27F2A.11, pph-4.1, ptp-2, cts-1,
spd-1, ints-2, ZC196.8, Y37D8A.19, cct-8, duo-1, coh-1, nmy-1, htz-1, gtf-2E2, cogc-4, vps-41, lon-1, oxa-1, T26G10.6, myo-3, acy-4, egl-45, his-44, eas-1, W10G11.19, vps-16, fahd-1, rpl-3, ril-1,
acs-1, F55A12.12, bcas-2, ndua-5, sox-2, C32F10.8, rps-27, anc-1, epc-1, imb-3, saps-1, ZK1127.5, F23H11.5, adt-2, daf-12, skr-8, F40F8.1, byn-1, emb-15, npp-10, use-1, rps-14, tsp-15, lin-61, C05C8.7,
cox-6C, emg-1, Y73B3A.18, ifd-2, snap-29, T19E7.24, C36B1.14, unc-54, srxa-3, atg-18, perm-3, tlf-1, vps-26, pigv-1, Y52B11A.10, snrp-200, lrp-1, C56A3.10, rfc-1, mlst-8, dao-5, cdc-6, mrpl-18, his-55, rfp-1,
C23G10.2, K12H4.5, rps-27A, let-611, C07D8.2, eps-8, rtfo-1, daf-16, zfp-2, lpd-2, pyp-1, snx-1, lpl-1, ubl-5, sdhb-1, stu-13, D2030.2, nhr-61, hpo-18, F23B12.7, T20B12.3, ric-3, sig-7, dhs-28, R07E5.19,
mrpl-42, mdt-10, sftb-1, pro-2, C56A3.8, klp-19, dss-1, toe-1, pacs-1, rps-21, msh-5, rike-1, F36A2.7, sam-4, pri-1, F54D1.6, mrps-30, elt-2, dhhc-6, unc-59, dnsn-1, cki-1, skp-1, rps-12, gen-1,
dars-1, rnp-4, lin-52, mrpl-4, rpl-13, dpy-27, hmg-3, lpr-5, mrps-5, rha-2, dtmk-1, rgr-1, rpl-11.1, F23F1.5, cpr-9, C17C3.14, rrp-1, mlt-7, pph-2, cox-4, leo-1, R02F2.6, F35G12.5, rpl-21, gbf-1,
apr-1, gfat-2, syf-2, csn-4, aka-1, tat-4, acr-6, rpl-7, odd-2, emb-25, ndab-2, stt-3, hpl-1, npp-7, yju-2, tba-4, aex-6, psf-2, ftt-2, dnj-10, mlt-11, sec-61.G, egg-5, E02D9.1, vha-13,
eif-1, T25G3.3, dars-2, vha-17, noah-1, pbs-6, sftd-3, nuo-6, Y48B6A.13, wdr-20, snr-6, E04F6.6, krr-1, sec-8, lgg-1, ampd-1, B0250.3, F57B9.3, his-61, lsm-3, asd-2, sod-3, ptr-25, R04F11.2, pcyt-1,
usp-50, lpd-7, mrpl-28, rab-18, let-767, mrpl-11, ben-1, F30A10.13, snu-13, Y47G6A.9, sco-1, prp-4, ints-8, nog-1, F38A1.8, rpl-18, rps-5, dap-3, gpd-1, C24H12.4, dph-1, asns-1, E03H4.8, arx-4, pfs-2,
let-70, ceh-43, eat-6, tbcd-1, tsr-2, mrpl-44, dre-1, Y61A9LA.5, rps-3A, sec-12, pigb-1, vha-14, xpd-1, dlg-1, pas-3, tbx-8, ubq-2, arx-3, T07A9.14, rpl-35A, his-15, ZK512.2, sel-8, his-9, pho-1,
F13C5.2, K09E4.1, hsp-4, lin-35, F10E9.5, T08B1.1, eef-2, fat-6, eat-4, F13E6.2, knl-2, str-81, chtl-1, mml-1, F20B6.1, rpl-19, elo-5, hars-1, apm-3, wdr-12, gfm-1, pas-5, ddx-15, T28D9.16, mrpl-47,
mdt-8, chtb-2, iscu-1, hsp-16.11, tbx-2, T04D3.5, F08G2.8, mct-6, cyk-1, F59H6.3, smn-1, ego-2, cyl-1, Y54E10BR.2, rbmx-2, daf-22, srpa-72, col-94, usp-39, end-1, nol-58, Y73B3A.9, lars-1, pbs-1, myrf-1,
ubc-18, elpc-2, tpst-1, ppat-1, stip-1, tag-297, ppk-1, adr-1, mdt-26, sars-1, C47E8.11, let-418, jun-1, vps-28, his-8, vps-24, rpt-6, gmd-2, rpl-22, F21H12.3, unc-120, mrpl-24, gpa-17, xrn-2, K07H8.9,
vab-10, F29B9.5, T27C4.5, rpn-9, mrpl-16, Y42H9AR.4, cyb-2.2, col-154, arf-5, mom-5, wah-1, kin-2, eif-2Bbeta, fath-1, rbm-22, ddx-46, R13A1.10, egl-18, lonp-1, F10E7.3, bed-3, C06E4.6, mrpl-2, rnp-7, nssp-7,
cdk-9, csr-1, mep-1, ZK795.3, spd-2, K08D12.3, ifc-1, snr-7, ostd-1, 21ur-13703, nuo-3, let-93, eif-2gamma, skr-1, ptr-2, hpo-8, dyn-1, pat-2, dpl-1, smc-4, pbs-5, F25H5.10, arx-2, fars-1, nbs-1,
thoc-2, nhr-23, atp-1, skr-10, mcm-4, mdt-11, rpb-3, hrpa-1, Y49F6B.2, F54C9.9, ubh-4, rsa-1, arx-7, ZK856.11, T09A5.5, F58F6.5, cdk-2, swd-2.2, mrpl-12, dpy-5, ints-6, trd-1, mrps-33, ept-1, tufm-1,
snr-3, nprt-1, clsp-1, mag-1, lin-40, mrg-1, dsh-2, mrpl-45, hpl-2, vha-9, vha-16, nmt-1, ruvb-1, pfd-6, Y62E10A.24, sdz-24, vtip-1, let-754, ngp-1, sna-2, tgs-1, aco-2, tbx-33, vha-3, tmem-131,
prpf-4, rrsr-1, gei-17, arp-1, set-3, arp-11, let-2, zyg-5, tomm-22, act-1, R53.4, emb-35, tfg-1, fars-3, ncbp-2, ZK856.19, his-22, inx-3, F09E5.11, cdc-48.3, F21D5.5, rpoa-2, Y48A6C.1, Y87G2A.1, dxbp-1,
hsp-1, oig-3, skr-9, gro-1, npp-2, algn-8, unc-15, ppcd-1, cye-1, mdt-19, pgm-2, C50F4.4, AC8.6, C48B6.2, nduf-9, nlp-48, cyp-42A1, nst-1, rsks-1, ndub-2, pmk-2, Y57A10A.27, T01B7.5, swsn-3, spcs-2,
hel-1, tbx-9, rpl-18A, cacn-1, rbm-34, cct-6, act-4, mrpl-32, his-39, ufd-1, cchl-1, drp-1, him-1, mrpl-23, ZK1127.4, icd-1, rps-3, Y57G11C.1147, rpl-10a, D1046.2, mppe-1, gop-2, Y39C12A.2, his-35, ctsa-2,
vha-6, dnj-29, bud-31, cyc-2.1, ntl-2.1, W05F2.4, gfi-2, rpl-39, swsn-2.2, ina-1, Y17G7B.18, lnkn-1, cdc-48.2, nfm-1, plrg-1, F58F12.1, his-41, F26E4.4, him-10, syf-3, lsy-22, C37C3.18, hhat-2, sacy-1, rpc-2,
cyh-1, kbp-1, emb-13, prx-14, cct-5, lin-9, lpd-6, pat-12, gls-1, fum-1, B0511.6, C16C10.1, rpc-25, R10D12.10, his-34, nuo-5, mdt-18, orc-1, tads-1, vha-2, ints-7, nfs-1, ncbp-1, hpo-19, act-3,
C16A3.6, pash-1, his-11, vha-12, snpc-4, mrps-10, mdf-2, rpb-7, mdt-15, mvk-1, ndub-11, ifb-1, Y19D10A.16, spc-1, sqv-8, lpd-3, emc-6, his-3, ubq-1, C47E8.4, rsl-24D1, pmt-1, lido-11, znf-593, hsp-6,
C25H3.7, npp-20, rab-5, eif-3.E, uaf-2, his-63, Y22D7AL.9, B0464.9, clec-1, ifa-1, pbo-1, nhr-40, ZK512.11, clec-171, F26E4.7, mspn-1, mog-5, C40H5.8, pro-1, sld-2, pqn-96, vars-1, C10G11.1, his-29, gpx-1,
ceh-86, syd-9, mdt-6, eat-2, sri-55, rps-16, aos-1, pap-1, rplp-0, his-13, hda-1, let-504, Y39B6A.49, hpo-31, his-21, rps-7, nduc-2, abce-1, Y39B6A.3, Y57G11C.31, emb-23, crn-5, pafo-1, lpr-3, chs-2,
mrps-22, cpsf-3, lrr-1, arl-5, pept-1, nxt-1, ahcy-1, dld-1, ptc-1, tcer-1, sgt-1, T28D6.5, F31C3.6, sec-24.1, rpl-7A, rpl-13A, srxa-1, rpl-32, str-245, npp-11, let-526, Y95B8A.4, dcp-66, mlt-10, grh-1,
F21D5.4, ostb-1, K03B8.4, npl-4.1, R05D3.8, his-48, E04F6.4, npp-1, cyd-1, R04B5.1, D2030.3, wbp-11, rpsa-1, tkt-1, ntl-3, F10D11.6, K01G5.10, hda-2, Y51H7C.41, T23D8.3, fipr-1, F16B4.5, nduv-2, mel-26, utp-20,
F56F11.4, qua-1, col-92, crb-1, F40H6.6, algn-11, tom-1, cct-7, gss-1, uba-2, eif-2Bepsilon, moa-2, mrps-23, spg-7, cdc-5L, dcaf-13, tba-1, ceh-13, gkow-1, pole-2, tftc-3, tos-1, pfd-2, ifa-3, T07D10.8,
pnk-1, Y38F2AL.6, dhcr-7, Y41D4B.4, lon-2, H35B03.2, srpa-68, mtcu-2, aars-2, stn-1, sor-1, lin-36, Y75B8A.33, rpl-10L, his-1, cox-6B, cest-27, pha-1, mrps-9, smk-1, dyci-1, sec-10, sams-3, sqv-1, dcap-1,
cel-1, dsh-1, snr-1, lin-37, F42C5.9, wrn-1, T23G7.2, dve-1, Y77E11A.7, rpl-8, ogdh-1, eif-2alpha, hasp-2, ZK686.3, cpsf-1, his-50, laf-1, let-60, mrpl-1, T06E6.1, klp-16, his-62, cytb-5.1, rme-8, rpl-5,
pph-7, nspb-1, rps-2, exoc-8, hmgs-1, ddx-23, sdz-30, prp-8, ptc-2, gsa-1, gtl-1, hsr-9, T01H3.2, aspm-1, acdh-11, trhr-1, F44E5.1, glp-4, gmpr-1, vep-1, dpy-17, Y37D8A.16, ndub-7, gop-3, Y46H3C.4,
pab-1, snpc-1.1, spo-11, F54D12.4, ned-8, nmy-2, mec-7, let-87, mrps-6, C50F4.6, haps-1, F55F8.3, cogc-2, F27C1.4, rsp-2, F27C1.3, ZC434.4, rab-1, rpl-34, set-33, hpo-9, lron-9, hpx-2, Y79H2A.3, ula-1,
lias-1, ykt-6, adsl-1, dad-1, lin-13, nap-1, W06E11.1, subs-4, ceh-34, his-27, nuo-2, appg-1, fbxa-207, pas-1, his-49, prp-17, sptl-1, tin-44, hpo-41, ucr-1, str-219, apl-1, C37C3.2, ZK265.7, vps-37,
rpn-3, rpl-9, rbm-7, ssb-1, egg-4, his-38, C34C12.8, his-40, skpo-3, gck-4, popl-7, F30A10.2, pdi-6, clpf-1, let-363, unc-17, srh-28, dhc-1, C27A2.12, lelo-2, cox-7C, rnr-1, zipt-11, mua-3, his-66,
ast-1, cox-5B, F01G4.6, vps-20, prx-6, rpl-27, col-157, mlt-8, timm-17B.1, oac-45, mpk-1, daf-31, lpd-8, iff-2, ndua-13, ril-2, sar-1, cdgs-1, mrps-27, T14B4.19, cyc-1, tag-335, ran-4, nfyc-1, ZK686.2,
ndua-2, his-53, T20B12.7, pbrm-1, prp-19, his-18, skr-2, Y39E4B.5, denn-4, cdc-37, hmgr-1, his-4, T28D6.6, patr-1, syf-1, qars-1, nol-53, dab-1, Y56A3A.28, act-5, mig-1, hsf-1, ndab-1, snr-2, sca-1,
ech-6, pas-6, sft-4, icln-1, pbs-2, rbm-25, srxa-6, cab-1, iffb-1, R02F2.10, pat-9, F39G3.5, C18A3.3, stu-12, did-2, hlh-13, eif-3.B, algn-2, F09E10.5, tomm-40, brf-1, mars-1, gldi-1, sptf-3, rpoa-12,
crn-3, Y57E12AL.6, rpc-1, vha-15, ifg-1, wars-1, pdcd-2, T01C2.3, sri-58, F42A8.1, nol-14, nuo-4, Y48A6C.4, bud-13, mfsd-13.2, R02F2.7, srd-42, kars-1, tsfm-1, emb-19, F11A10.5, ech-1.2, let-78, R144.3, mrps-21,
prx-19, prx-5, Y25C1A.13, F31D4.2, C01B4.6, hgrs-1, ire-1, sec-5, nstp-3, pqn-92, pxl-1, tiar-1, slx-1, F49C12.11, nobh-1, pars-1, mrpl-30, F33D11.10, Y38A10A.2, aps-1, cdt-1, hil-6, vha-20, lin-54, rps-8,
nspb-2, top-1, mus-81, epg-4, stu-9, rps-20, spp-5, fib-1, rpl-36, hcp-6, ccdc-55, mrpl-38, tbb-1, Y71H2AM.20, alh-7, dpm-1, maoc-1, lir-1, exo-3, hinf-1, emb-31, F49E11.7, pmlr-1, exos-7, snu-66,
prp-6, let-92, rog-1, cdk-12, emb-9, htp-3, cas-1, C05C8.5, nol-16, npp-12, F30A10.9, tba-2, cash-1, fnta-1, pqn-27, Y74C9A.9, K08F11.6, sex-1, C43E11.9, elc-1, Y54E10BL.1, npp-6, ribo-1, B0250.7, rpl-31,
his-42, eef-1A.2, Y95D11A.1, rml-1, ndk-1, fasn-1, gsox-1, wht-3, enpl-1, mrps-12, ubc-6, col-35, F57B10.8, mrps-18C, Y73B3A.2, nspb-5, sftb-2, cha-1, rsp-6, nath-10, nhx-2, Y65B4BL.7, swsn-7, czw-1, rpoa-49,
cogc-3, npp-3, pha-4, mup-4, trr-1, C42C1.3, Y71F9AL.12, stu-14, Y39E4B.10, sqst-5, rpl-30, duox-2, aptf-2, rpl-6, ears-2, mrps-14, his-17, C13A2.8, arch-1, eat-3, C47E12.2, F55F10.1, nduf-7, B0511.19, vps-32.2,
lin-15B, C18H2.4, his-45, ddx-27, apb-3, smgl-1, repo-1, nrf-5, rpl-35, rpb-12, T26A8.4, eif-2Bgamma, mcm-2, lgc-54, let-630, imp-2, vha-8, nol-56, hsp-2, eif-3.F, rbx-1, rpn-8, mek-2, unc-13, dut-1,
glb-12, uaf-1, spe-26, scc-1, popl-1, elb-1, C50F4.12, blmp-1, emb-8, apg-1, C17H12.7, nspb-4, cfim-1, apb-1, dpy-23, hpo-39, mrpl-15, rps-24, wbp-4, vps-32.1, his-2, his-51, pptr-2, lpd-9, cnx-1,
hsp-110, atp-3, cpf-1, C36E6.2, lact-9, rab-10, ulp-2, his-67, W04D2.4, B0513.7, rpl-37A, symk-1, F10E9.4, epn-1, frm-3, ham-3, dkc-1, mlt-3, C08F8.2, aex-5, stu-10, hsp-16.1, ddx-17, ceh-22, K08E5.4,
cgh-1, K06A4.6
